Organism: Homo sapiens
Source: miEAA, miRBase Seed family mature

microRNAs (2):
hsa-miR-515-5p, hsa-miR-519e-5p

microRNA set: UCUCCAA
